# Defective CYP27B1 causes Rickets vitamin D-dependent 1A (VDDR1A)

Organism: Homo sapiens
Source: Harmonizome dataset Reactome Pathways
Set type: pathway
Association: protein-pathway associations from curated pathways
Measurement: association by literature curation

Genes (78):
MAOB, CYP4B1, CYP11B1, CYP4F22, CYP27A1, FDX1, CYP2R1, CYP2S1, CYP2D6, MAOA, ADH1A, CYP7A1, CYP2C8, CYP4A11, SMOX, CYP3A43, CYP3A4, TBXAS1, CYP51A1, CYP2A6, CYP2J2, FMO3, CYP2A7, ADH6, CYP2B6,
CYP46A1, PTGIS, ADH7, CYP4F11, CYP2C9, ALDH1A1, CYP26B1, ADH1C, ACSS2, FDX2, CYP2F1, FMO1, CYP19A1, CYP27B1, CYP4A22, CYP1A2, CYP1B1, PAOX, ALDH2, CYP2E1, ADH4, NR1H4, CYP26A1, POMC, CYP2A13,
CYP8B1, PTGS1, CYP3A7, CYP26C1, CYP7B1, CYP24A1, CYP11B2, CYP39A1, FMO2, CYP4F2, CYP4F3, RXRA, CYP4F12, CYP21A2, CYP2C19, ADH1B, CYP2W1, CYP2U1, NCOA2, CYP2C18, FDXR, CYP11A1, CYP4F8, CYP3A5, CYP1A1,
NCOA1, ACSS1, CYP17A1
